# regulation of oxygen metabolic process

Organism: Sus scrofa
Source: Gene Ontology annotations
Aspect: biological process
Evidence codes: IEA electronic annotation

Any process that modulates the frequency, rate or extent of oxygen metabolic process.

Genes annotated directly (1):
- RNF34 (ring finger protein 34): involved in, IEA

Identifier: GO:2000374
Synonyms: regulation of diatomic oxygen metabolic process; regulation of oxygen metabolism
Parent terms: is a regulation of metabolic process
Regulates: regulates oxygen metabolic process
